GO term: mitochondrion autophagosome adaptor activity
Species: Schizosaccharomyces pombe
Database: Gene Ontology annotations
Description: The binding activity of a molecule that brings together a mitochondrial membrane and an autophagosome membrane during mitophagy.
Identifier: GO:0140580
Synonyms: mitophagy receptor
Parent terms: is a autophagosome-membrane adaptor activity
Aspect: molecular function
Evidence codes: EXP inferred from experiment; IEA electronic annotation; TAS traceable author statement

Genes annotated directly (3):
- phb2 (prohibitin Phb2): enables, TAS (has input atg8) PMID:38964378; IEA
- phb1 (prohibitin Phb1): enables, TAS (has input atg8) PMID:38964378; IEA
- atg43 (mitophagy receptor Atg43): enables, EXP (has input atg8; part of mitophagy) PMID:33138913; IEA
